ZIC3
Homo sapiens, Harmonizome dataset ChEA Transcription Factor Targets

Zic family member 3. This gene encodes a member of the ZIC family of C2H2-type zinc finger proteins. This nuclear protein probably functions as a transcription factor in early stages of left-right body axis formation. Mutations in this gene cause X-linked visceral heterotaxy, which includes congenital heart disease and left-right axis defects in organs. [provided by RefSeq, Jul 2008] (NCBI Entrez Gene Database, 7547)

Link: http://www.ncbi.nlm.nih.gov/gene/7547
Set type: transcription factor
Association: target gene-transcription factor associations from low-throughput or high-throughput transcription factor functional studies
Measurement: association by data aggregation

Genes (328):
CCDC38 EPHX2 IGF2BP1 DMTN NOCT GALNT12 RRAGC CEP70 ANKLE2 SPRY2 AGTRAP CST3 PITX1 PLIN3 EPB41L4A KRT72 FRZB TCEA1 SQSTM1 SOX2 ARPP21 VRK1 CIDEA GNPNAT1 IL17RD
SMAD6 ETV5 VTI1A LAMA1 HES7 PPP1R10 USP29 SMC6 PRDM4 HIVEP2 IL6ST KCTD3 SCD5 KAT7 UBE2D1 MMP25 DDX25 RBM14 ALG13 CHD1 CUEDC1 PORCN OTOP1 TPD52 LTA
MNT ZNF780A WDR20 H3-3B EHMT2 GRB2 SLC5A1 RAP2A RPS10 HNRNPH1 HLF RHPN2 LRRC1 GATAD2A RNF126 DLL1 ANXA11 CD109 CGA DKK1 P2RX5 NODAL MAP4 DNAJB6 CHST2
FAM81A TXNIP PIGT SLC16A9 FBXO5 FZD8 HS6ST2 REEP3 GRSF1 GRM8 JARID2 HNRNPLL CLYBL REEP5 JUP TFRC GGNBP2 FRS2 G6PC2 CPSF4L MPHOSPH8 PAX9 STK35 CD37 ENPP3
CUL2 ADGRA2 JMJD4 PKM H3C10 COMMD3 MBTPS2 FOXD4 SOCS2 CASQ2 STMN1 ISL1 PYCR1 TMEM132E MCL1 ATP1B2 SLIT1 ITGA1 TIMP4 SLC39A14 MAP4K4 SEMA6A FAM120C PPIA PEF1
TDRD3 LSM2 PAMR1 LDHB ATG2B HINFP ST6GALNAC2 TFE3 KLF6 TAGLN3 KIF23 PDHA1 YDJC ZFP36L1 GAD2 DMC1 KITLG PHF10 SEPTIN3 ACTN1 TRH ZFP57 RBBP7 CLTB PHC1
PCBP4 LMX1B SDC1 AKIP1 SNAPC5 TBX21 STYXL2 PLK3 BASP1 SPATA24 DGKA ANKRD10 SMARCE1 PDLIM1 IRGM TDH PGAP6 RNF182 FGF5 FAIM ARL6IP1 HNRNPM EIF4B AMD1P2 ATXN3
ZBTB1 AQP11 LPP USP19 SMS LOC101928991 NRSN1 TP53BP1 MOV10 FBXL15 ZCRB1 ZFP91 WIF1 H1-5 IRF1 G2E3 TRABD NINJ1 NID2 SLC6A7 TRIOBP DLAT ACP6 ASXL1 SALL2
SMARCD1 FRMD6 PDCD2 RMND5B SLC27A2 ROR1 MAX RTN4 SAMD4B SLC26A9 TDP2 DPF3 HESX1 BAMBI SKOR1 ABCA8 TRIM25 FBXO32 WIZ GZF1 RIF1 NDEL1 TFAP2C PDGFC DENND6B
TAPBP CD248 RERG RGL2 NOSTRIN FGF23 AGPAT5 CORT MACROH2A2 RALGPS2 GRPEL2 PDPN DAG1 DEPTOR SLC43A2 FGFBP1 HOXB13 VRTN EMB LIPH XRN2 SYNE1 POU5F1 DAXX THPO
AEBP2 SLCO4C1 BTN2A2 GJA1 COLEC12 PDE9A KCTD12 CCPG1 FCHO2 SMTNL2 MTERF3 CD47 DDIT4 SOCS1 ENOPH1 UBL3 MYCN KLF9 ALG14 LRRN2 ITGA9 ITM2A SLC7A3 PPP1R1A DENND2C
TWSG1 CACNA2D1 C22orf15 NEUROG3 SALL4 LHX1 MXI1 PTH2R TGFBR3 SNURF NHERF1 PAX6 CD38 OGT TLE4 UPP1 CHI3L1 CCDC187 DCAF11 STC2 UHRF2 LRRTM3 TP53 LOC102723903 VIM
RTN4RL1 SF3A1 HCN1 KLF2 NKX2-2 VEGFC H1-2 HEXB IL17D THBS2 PIMREG ANO6 SPRED1 TCIM WSB2 SLC26A8 RAX SLC7A7 C9orf152 DDAH2 GALNT1 ZSCAN10 MLLT6 H2BC17 SLC17A5
PTCH1 RDX PELO
